Organism: Danio rerio
Source: Alliance of Genome Resources disease annotations
Evidence codes: IEA electronic annotation

Associated genes (1):
- tyk2 (tyrosine kinase 2): implicated via orthology, IEA based on TYK2 (Hsa)

Disease: immunodeficiency 35
A primary immunodeficiency disease characterized by increased susceptibility to mycobacterial infection after BCG vaccination and impaired cellular responses to IL-12, IFN-alpha/beta, IL-23, and IL-10 that has material basis in homozygous or compound heterozygous mutation in the TYK2 gene on chromosome 19p13.2.
Identifier: DOID:0111989
Synonyms: autosomal recessive HIES with atypical mycobacteriosis; autosomal recessiv HIES with atypical mycobacteriosis; Hyper-IgE Syndrome with Atypical Mycobacteriosis, Autosomal Recessive; IMD35; susceptibility to infection due to TYK2 deficiency; TYK2 Deficiency
Parent terms: is a autosomal recessive disease; is a hyper IgE syndrome; is a primary immunodeficiency disease
